# MP_SMALL_OTIC_CAPSULE

Organism: Mus musculus
Source: MSigDB 2026.2.Mm, Mammalian Phenotype Ontology

reduced size of the cartilage or bony capsule surrounding the inner ear mechanism

Members (8):
Chrd, Dlx5, Fgf10, Fgfr2, Gbx2, Osbpl2, Prrx1, Six1

Exact source: MP:0006288
